Gene set: ccr4
Organism: Homo sapiens
Source: Harmonizome dataset GeneRIF Biological Term Annotations
Set type: biological term
Association: gene-biological term associations from literature-supported statements describing functions of genes
Measurement: association by literature curation
chemokine (C-C motif) receptor 4. The protein encoded by this gene belongs to the G-protein-coupled receptor family . It is a receptor for the CC chemokine - MIP-1, RANTES, TARC and MCP-1. Chemokines are a group of small polypeptide, structurally related molecules that regulate cell trafficking of various types of leukocytes. The chemokines also play fundamental roles in the development, homeostasis, and function of the immune system, and they have effects on cells of the central nervous system as well as on endothelial cells involved in angiogenesis or angiostasis. [provided by RefSeq, Jul 2008] (NCBI Entrez Gene Database, 1233)

Genes (29):
BTG2, CAMP, CCL17, CCL22, CCL5, CCR10, CCR3, CCR4, CCR5, CCR6, CISH, CKLF, CNOT6, CNOT9, CXCR3, FOSL2, FOXP3, IL10, IL4, JUND, KLHDC1, NOCT, PDCD1, RARA, RHOA,
ROCK1, TGFB1, TNFSF11, ZNF335
